GO term: immunoglobulin complex
Species: Macaca mulatta
Database: Gene Ontology annotations
Description: A protein complex that in its canonical form is composed of two identical immunoglobulin heavy chains and two identical immunoglobulin light chains, held together by disulfide bonds and sometimes complexed with additional proteins. An immunoglobulin complex may be embedded in the plasma membrane or present in the extracellular space, in mucosal areas or other tissues, or circulating in the blood or lymph.
Identifier: GO:0019814
Parent terms: is a protein-containing complex
Child terms with annotated genes: B cell receptor complex (4); immunoglobulin complex, circulating (8); IgG immunoglobulin complex (3); IgA immunoglobulin complex (3); IgM immunoglobulin complex (4)
Aspect: cellular component
Evidence codes: IBA biological aspect of ancestor; IEA electronic annotation

Genes annotated directly (2):
- A0A5F8ADS5: part of, IEA
- H9H4Y2: part of, IEA

Genes annotated directly: part of, IBA (108):
- A0A5F8AFS7
- LOC702421
- A0A5F8A5A5
- A0A5F8AN16
- A0A5F8A1C2
- A0A5F8ABM3
- A0A5F7ZUN9
- F7CDH6
- A0A5F8AL44
- A0A5F7ZWL0
- A0A5F8A387
- VPREB3 (V-set pre-B cell surrogate light chain 3)
- A0A5F8ASD0
- A0A5F8ADE3
- F6W6B2
- A0A5F7ZR48
- A0A5F8AK19
- A0A5F7ZCL0
- A0A5F7ZFB2
- A0A5F7ZMT1
- A0A1D5R185
- A0A5F8AT10
- A0A5F7ZBT4
- A0A5F8A539
- A0A5F7ZS95
- IGKV1-5
- A0A5F8AQ49
- A0A5F8ADC6
- LOC106993052
- A0A5F7ZQS4
- A0A1D5QNM8
- F6WAM6
- F6UNH0
- F7HD17
- F7EF63
- A0A5F7ZAS6
- A0A5F8ATD5
- A0A5F8A8Y8
- A0A5F7ZTS0
- A0A5F7ZDK2
- F7A308
- A0A5F8ASP9
- A0A5F8AUP9
- LOC710149
- A0A1D5Q4Y7
- A0A1D5R7D7
- A0A5F8A738
- A0A1D5QRB6
- A0A5F8AUP2
- A0A5F8AUD6
- A0A5F8A3T7
- A0A5F7ZTN4
- A0A5F7ZP38
- A0A5F8AL33
- A0A5F7ZA98
- A0A5F8AQX5
- A0A5F8APL6
- A0A5F7ZKE9
- A0A5F8AHN8
- A0A5F7ZIA8
- A0A5F8A8Q9
- A0A5F7ZC88
- F7DFB4
- TRAV8-3
- A0A5F8ABC4
- A0A5F8AFC4
- A0A5F7Z8L8
- A0A5F8ADD2
- A0A5F7ZLP2
- A0A5F7ZL98
- A0A5F7ZYZ1
- A0A1D5QNI2
- F7GTL5
- A0A5F8A1X1
- A0A1D5RGV2
- F7H150
- A0A5F7ZNC6
- F7HU19
- A0A5F8A329
- A0A1D5R8A9
- A0A1D5QFU0
- A0A5F8A5U3
- F7GMK5
- A0A1D5R940
- A0A5F7ZQJ9
- A0A5F7ZD63
- A0A5F7ZIW5
- F6YSK1
- A0A5F8ALU4
- A0A1D5Q456
- A0A5F8A090
- F7DFA6
- IGKV1D-42
- A0A5F8AVB3
- A0A5F8APY1
- A0A5F7ZCN2
- F7A8G3
- IGLV3-27
- A0A5F8A7G3
- F7DF92
- H9H302
- F7H5Y1
- A0A5F8AQJ2
- A0A5F7ZG12
- A0A5F7ZMN5
- A0A5F7ZM11
- A0A5F8ANA5
- A0A1D5R254

Further genes annotated to more specific terms (13):
JCHAIN, PIGR, A0A5F8AD54, F7GMK4, IGLL1, SYK, A0A5F7ZNN1, F6QQP0, F7HL06, LIME1, H9H2V9, CD79A, CD79B
